Organism: Candida tropicalis MYA-3404
Source: Gene Ontology annotations
Aspect: molecular function
Evidence codes: IEA electronic annotation

Genes annotated directly (1):
- TRR1: enables, IEA

GO term: thioredoxin-disulfide reductase (NADPH) activity
Catalysis of the reaction: thioredoxin-dithiol + NADP+ = thioredoxin-disulfide + H+ + NADPH.
Identifier: GO:0004791
Synonyms: NADPH:oxidized thioredoxin oxidoreductase activity; thioredoxin reductase (NADPH) activity; thioredoxin-disulfide reductase (NADP) activity
Parent terms: is a antioxidant activity; is a protein-disulfide reductase [NAD(P)H] activity
